Organism: Mus musculus
Source: miEAA, MNDR mature

microRNAs (1):
- mmu-miR-17-5p

microRNA set: Spinal Cord Injuries
